GO term: phosphatidate-sterol O-acyltransferase activity
Species: Arabidopsis thaliana
Database: Gene Ontology annotations
Description: Catalysis of the reaction: a phosphatidate + a sterol = a sterol ester + a lysophosphatidate.
Identifier: GO:0080096
Parent terms: is a acyltransferase activity, transferring groups other than amino-acyl groups
Aspect: molecular function
Evidence codes: IDA direct assay

Genes annotated directly (1):
- PSAT1 (phospholipid sterol acyl transferase 1): enables, IDA PMID:16020547
